retinitis pigmentosa 40
Danio rerio, Alliance of Genome Resources disease annotations

A retinitis pigmentosa that has material basis in mutation in the PDE6B gene on chromosome 4p16.

Identifier: DOID:0110375
Synonyms: Rod-cone dysplasia 1; Rod-cone dysplasia 1a; RP40
Parent terms: is a autosomal recessive disease; is a retinitis pigmentosa
Evidence codes: IEA electronic annotation

Associated genes (1):
- pde6b (phosphodiesterase 6B, cGMP-specific, rod, beta): implicated via orthology, IEA based on PDE6B (Hsa), Pde6b (Mmu)
